polydatin
Homo sapiens, Harmonizome dataset CTD Gene-Chemical Interactions

Link: http://ctdbase.org/detail.go?type=chem&acc=C058229
Set type: chemical
Association: gene-chemical associations by manual literature curation
Measurement: association by literature curation

Genes (24):
- UGT1A1 (UDP glucuronosyltransferase family 1 member A1)
- MAPK1 (mitogen-activated protein kinase 1)
- CXCL10 (C-X-C motif chemokine ligand 10)
- PDE5A (phosphodiesterase 5A)
- MAPK3 (mitogen-activated protein kinase 3)
- G6PD (glucose-6-phosphate dehydrogenase)
- SLC5A1 (solute carrier family 5 member 1)
- CXCL8 (C-X-C motif chemokine ligand 8)
- PTGS2 (prostaglandin-endoperoxide synthase 2)
- LCT (lactase)
- CCL2 (C-C motif chemokine ligand 2)
- ABCC2 (ATP binding cassette subfamily C member 2)
- TNF (tumor necrosis factor)
- TGFA (transforming growth factor alpha)
- ESR2 (estrogen receptor 2)
- SOD2 (superoxide dismutase 2)
- EGFR (epidermal growth factor receptor)
- PTGS1 (prostaglandin-endoperoxide synthase 1)
- IFNG (interferon gamma)
- ORAI1 (ORAI calcium release-activated calcium modulator 1)
- RELA (RELA proto-oncogene, NF-kB subunit)
- AHR (aryl hydrocarbon receptor)
- ARNT (aryl hydrocarbon receptor nuclear translocator)
- IL4 (interleukin 4)
